morphogenesis of embryonic epithelium (GO:0016331)
Homo sapiens, miEAA, GO Annotations indirect mature

microRNAs (38):
hsa-miR-1-3p hsa-miR-101-3p hsa-miR-1206 hsa-miR-1226-3p hsa-miR-125b-5p hsa-miR-1267 hsa-miR-1277-5p hsa-miR-144-3p hsa-miR-186-5p hsa-miR-190a-3p hsa-miR-19b-1-5p hsa-miR-2681-5p hsa-miR-3149 hsa-miR-335-5p hsa-miR-33a-3p hsa-miR-3668 hsa-miR-376a-2-5p hsa-miR-3935 hsa-miR-4329 hsa-miR-4422 hsa-miR-449b-3p hsa-miR-4524a-3p hsa-miR-4735-5p hsa-miR-4775 hsa-miR-5011-5p
hsa-miR-5585-3p hsa-miR-5591-3p hsa-miR-568 hsa-miR-590-3p hsa-miR-646 hsa-miR-6505-5p hsa-miR-6516-3p hsa-miR-653-5p hsa-miR-6758-3p hsa-miR-6807-5p hsa-miR-6835-3p hsa-miR-8068 hsa-miR-95-5p
